tRNA (cytosine-2'-O-)-methyltransferase activity (GO:0052666)
Homo sapiens, miEAA, GO Annotations indirect mature

microRNAs (4):
hsa-miR-1-3p hsa-miR-124-3p hsa-miR-30c-1-3p hsa-miR-92a-3p
